Organism: Sus scrofa
Source: Gene Ontology annotations
Aspect: biological process
Evidence codes: IEA electronic annotation

Genes annotated directly (1):
- THEMIS (thymocyte selection associated): involved in, IEA

Further genes annotated to more specific terms (16):
- BATF (basic leucine zipper ATF-like transcription factor)
- CD3D (CD3 delta subunit of T-cell receptor complex)
- CD3E (CD3 epsilon subunit of T-cell receptor complex)
- CD3G (CD3 gamma subunit of T-cell receptor complex)
- CTSV (cathepsin V)
- IL6 (interleukin 6)
- IL6R (interleukin 6 receptor)
- IRF4 (interferon regulatory factor 4)
- LY9 (lymphocyte antigen 9)
- MTOR (mechanistic target of rapamycin kinase)
- SHH (sonic hedgehog signaling molecule)
- SLAMF6 (SLAM family member 6)
- SPN (sialophorin)
- STAT3 (signal transducer and activator of transcription 3)
- TBX21 (T-box transcription factor 21)
- TOX (thymocyte selection associated high mobility group box)

GO term: positive T cell selection
The process of sparing immature T cells which react with self-MHC protein complexes with low affinity levels from apoptotic death.
Identifier: GO:0043368
Synonyms: positive T lymphocyte selection; positive T-cell selection; positive T-lymphocyte selection
Parent terms: is a T cell selection
Child terms with annotated genes: CD4-positive or CD8-positive, alpha-beta T cell lineage commitment (13); positive thymic T cell selection (4)
